uniparental
Homo sapiens, Harmonizome dataset GeneRIF Biological Term Annotations

Set type: biological term
Association: gene-biological term associations from literature-supported statements describing functions of genes
Measurement: association by literature curation

Genes (16):
- CD46 (CD46 molecule)
- PTPRC (protein tyrosine phosphatase receptor type C)
- PKLR (pyruvate kinase L/R)
- EZH2 (enhancer of zeste 2 polycomb repressive complex 2 subunit)
- PRG4 (proteoglycan 4)
- TULP1 (TUB like protein 1)
- SACS (sacsin molecular chaperone)
- CBL (Cbl proto-oncogene)
- JAK2 (Janus kinase 2)
- FOXP2 (forkhead box P2)
- PKD2 (polycystin 2, transient receptor potential cation channel)
- HRAS (HRas proto-oncogene, GTPase)
- NF1 (neurofibromin 1)
- SPINK5 (serine peptidase inhibitor Kazal type 5)
- CEBPA (CCAAT enhancer binding protein alpha)
- NTRK1 (neurotrophic receptor tyrosine kinase 1)
